Gene set: GOBP_METALLO_SULFUR_CLUSTER_ASSEMBLY
Species: Homo sapiens
Database: MSigDB 2026.2.Hs, GO biological process
Description: metallo-sulfur cluster assembly
Exact source: GO:0031163

Members (28):
- ABCB7 (ATP binding cassette subfamily B member 7)
- BOLA1 (bolA family member 1)
- BOLA2 (bolA family member 2)
- BOLA2B (bolA family member 2B)
- BOLA3 (bolA family member 3)
- CIAO1 (cytosolic iron-sulfur assembly component 1)
- CIAO2A (cytosolic iron-sulfur assembly component 2A)
- CIAO2B (cytosolic iron-sulfur assembly component 2B)
- CIAO3 (cytosolic iron-sulfur assembly component 3)
- CIAPIN1 (cytokine induced apoptosis inhibitor 1)
- FDX2 (ferredoxin 2)
- FXN (frataxin)
- GLRX3 (glutaredoxin 3)
- GLRX5 (glutaredoxin 5)
- HSCB (HscB mitochondrial iron-sulfur cluster cochaperone)
- HSPA9 (heat shock protein family A (Hsp70) member 9)
- ISCA1 (iron-sulfur cluster assembly 1)
- ISCA2 (iron-sulfur cluster assembly 2)
- ISCU (iron-sulfur cluster assembly enzyme)
- LYRM4 (LYR motif containing 4)
- MMS19 (MMS19 cytosolic iron-sulfur assembly component)
- NDOR1 (NADPH dependent diflavin oxidoreductase 1)
- NDUFAB1 (NADH:ubiquinone oxidoreductase subunit AB1)
- NFS1 (NFS1 cysteine desulfurase)
- NFU1 (NFU1 iron-sulfur cluster scaffold)
- NUBP1 (NUBP iron-sulfur cluster assembly factor 1, cytosolic)
- NUBP2 (NUBP iron-sulfur cluster assembly factor 2, cytosolic)
- NUBPL (NUBP iron-sulfur cluster assembly factor, mitochondrial)
